Organism: Mus musculus
Source: Mouse Genome Informatics, Mammalian Phenotype annotations of single-gene genotypes

Genes whose perturbation gives this phenotype (3):
- Cybb (cytochrome b-245, beta polypeptide): Cybb<tm1Din>/Y PMID:14718366
- Nxph4 (neurexophilin 4): Nxph4<tm1Lex>/Nxph4<tm1Lex>
- Slc14a2 (solute carrier family 14 (urea transporter), member 2): Slc14a2<tm1Raf>/Slc14a2<tm1Raf> PMID:15829709

Phenotype: increased urine nitrite level
higher than normal amount of nitrite (NO2-) in the urine, usually indicative of a urinary tract infection; commonly a result of the action of Escherichia coli, Proteus vulgaris, and other microorganisms that may reduce nitrates
Identifier: MP:0011741
Synonyms: increased nitrite excretion; nitrituria
Parent terms: is a abnormal urine nitrite level
